juxtaparanode region of axon
Rattus norvegicus, Gene Ontology annotations

A region of an axon near a node of Ranvier that is between the paranode and internode regions.

Identifier: GO:0044224
Synonyms: juxtaparanodal region; juxtaparanode
Parent terms: is a cellular anatomical structure; part of main axon
Aspect: cellular component
Evidence codes: IBA biological aspect of ancestor; IDA direct assay; IEA electronic annotation; ISO sequence orthology

Genes annotated directly (13):
- Cntn2 (contactin 2): located in, ISO
- Cntnap2 (contactin associated protein 2): located in, IDA PMID:10624965; ISO
- Dlg2 (discs large MAGUK scaffold protein 2): located in, IDA PMID:19109503; IDA PMID:20089912; ISO
- Dlg4 (discs large MAGUK scaffold protein 4): located in, IDA PMID:19109503; IDA PMID:20089912; IEA; ISO
- Epb41l3 (erythrocyte membrane protein band 4.1-like 3): located in, ISO
- Kcna1 (potassium voltage-gated channel subfamily A member 1): is active in, IBA | located in, IDA PMID:11086297; ISO
- Kcna2 (potassium voltage-gated channel subfamily A member 2): is active in, IBA | located in, IDA PMID:10624965; IDA PMID:20089912; IEA; ISO
- Kcnab1 (potassium voltage-gated channel subfamily A regulatory beta subunit 1): is active in, IBA | located in, IDA PMID:8756417; IEA
- Kcnab2 (potassium voltage-gated channel subfamily A regulatory beta subunit 2): is active in, IBA | located in, IDA PMID:9334400; IEA; ISO
- Kcnab3 (potassium voltage-gated channel subfamily A regulatory beta subunit 3): located in, IEA
- Lgi3 (leucine-rich repeat LGI family, member 3): located in, IEA; ISO
- Sirt2 (sirtuin 2): located in, IDA PMID:17344398
- Sptbn4 (spectrin, beta, non-erythrocytic 4): is active in, IEA; ISO
